Organism: Homo sapiens
Source: Enrichr library Rummagene signatures
Set type: gene sets mined from supplementary tables of open-access papers
Resource: https://rummagene.com/

Labelled down (291):
BUD23 CA9 CAMKK2 CAMTA1 CBX4 CD4 CDC37 CDC6 CDH13 CDK9 CEBPG CHEK2 CIC CILK1 CLPTM1 CRIP1 CRY2 CTDSP1 CTH DAPK3 DAXX DNM2 DOT1L E2F1 EEF2
EEFSEC EGFR EGLN2 EIF2AK3 EIF2AK4 ELAVL1 ELP1 EP300 ERF ERP29 ESR1 ETS1 EXOSC5 F2 F2RL1 FABP4 FBXW11 FGF10 FKBP8 FZD2 FZD5 G6PC1 GREM2 GSPT1 GTF2H4
H1-2 H2AC4 H2AC8 HAMP HCFC1 HES6 HGS HIF1A HINT1 HIRA HMGA1 HNRNPR HNRNPUL1 HOXB2 HSBP1 HSF1 IGF2 ILK INO80E INPPL1 IRAK1 IRF5 IRF7 ITGA6 JUN
KAT5 KDM6A KHSRP KIAA1958 KLF6 LEPR LGR4 LMNA LSM14A LTF MACROH2A2 MAF1 MAN2B1 MAP2K3 MAP3K5 MAVS MBTD1 MECP2 MED1 MED12 MED15 MED22 MED25 MED31 MEGF8
MET MICAL2 MKKS MKNK2 MLLT1 MN1 MNAT1 MNDA MNT MNX1 MRTFA MTA1 MTA2 MTG1 MYBBP1A MYBL2 NCOA2 NEDD4L NFIA NFKB2 NFKBIB NFKBIL1 NFYC NKX6-1 NOP2
NOS1 NOSTRIN NPAS2 NPNT NR2F2 NR2F6 NR5A2 NSD3 NUP85 ONECUT1 ORC1 OVOL1 P2RY1 PARP10 PATZ1 PAWR PBX1 PCK1 PDPK1 PDPK2P PIM1 PINK1 PIR PIWIL2 PKIG
PLA2G10 PLA2G1B PNRC1 POFUT1 POLD1 POLDIP3 POLR2H POM121 POM121B POM121C POU6F2 PPRC1 PRCC PRDM16 PRKCSH PRKD2 PRKDC PROX1 PSMB10 PTGES2 PTK2B PTPA PTPN22 PYHIN1 RAB27A
RAF1 RALY RB1CC1 RBM14 RBM14-RBM4 RBM15B RBM39 RBPJ RBX1 REL RGS2 RHOG RLIM RNF40 RNF41 RPL39 RPL9 RPLP0 RPLP0P6 RPS2 RPS6KB2 RTF1 RUVBL2 S1PR1 SAFB2
SAMHD1 SATB1 SAV1 SCRT2 SCYL1 SEC16B SF3B4 SFPQ SIRT6 SIRT7 SIX3 SLC9A1 SMAD1 SMAD6 SMARCA2 SMARCB1 SMARCD1 SMARCD3 SMG5 SMO SMYD3 SNAPC5 SNRNP70 SORBS3 SOX8
SPRED2 SRCAP SRPK1 SRSF9 SSB STAT1 SUB1 SUPT5H TAF11 TAF15 TAF6 TAF8 TARBP2 TARS2 TBL1X TBL1Y TCF3 TCF7L1 TEAD4 TET2 TFAM TFPT TGIF2 THRAP3 TICAM1
TIPARP TNFRSF1B TNIP2 TOB2 TOP1 TP53INP1 TRADD TRAF7 TRIB2 TRIM11 TRIM24 TRIM38 TRIM62 TRIM8 TSKU TSPAN8 U2AF2 UBAP2 UBXN2A USP16 USP21 VTN WWC1 XRCC6 YAP1
ZBTB16 ZBTB7A ZFHX3 ZFP36 ZNF219 ZNF362 ZNF444 ZNF513 ZNF524 ZNF592 ZNF597 ZNF618 ZNF655 ZNF710 ZNF768 ZSCAN21

Set: PMC6547541-13059 2019 1713 MOESM2 ESM.xlsx-PageRank DN-Unnamed 24
Study: PMC6547541
